# MP_ABNORMAL_VASCULAR_SMOOTH_MUSCLE_CELL_PROLIFERATION

Organism: Mus musculus
Source: MSigDB 2026.2.Mm, Mammalian Phenotype Ontology

anomaly in the ability of any smooth muscle cell population associated with the vasculature to undergo expansion by cell division

Members (11):
Ager, Cx3cr1, Efemp2, Hmox1, Tbx1, Ada, F3, Ccn3, Gja1, Myh11, Hhipl1

Exact source: MP:0031508
